Organism: Homo sapiens
Source: Enrichr library Rare Diseases AutoRIF Gene Lists
Set type: genes associated with a disease
Resource: https://amp.pharm.mssm.edu/geneshot/

Genes (36):
AFP, ALMS1, AMH, BCR, CD34, CYP17A1, G6PC3, GATA4, HP, INSL3, KIT, MAMLD1, NR5A1, PIP, POLE, POMC, PTER, REN, RXFP2, SF1, SHBG, SHOX, SOX1, SOX2, SRD5A2,
SRY, STS, TBX2, TLE5, TRH, USP9Y, UTY, WT1, WTAP, ZFPM2, ZFY

Gene set: Anorchia
